Organism: Rattus norvegicus
Source: Rat Genome Database disease ontology annotations
Evidence codes: ISO sequence orthology

Genes annotated directly (1):
- Acer3 (alkaline ceramidase 3): ISO from OMIM; ISO from ClinVar PMID:25741868

Disease: early childhood-onset progressive leukodystrophy
A leukodystrophy characterized by infantile onset of stagnation and regression of motor and language development progressing to complete lack of communication and purposeful movement that has material basis in homozygous mutation in the ACER3 gene on chromosome 11q13.
Identifier: DOID:0070744
Synonyms: ACER3-related condition; alkaline ceramidase 3 deficiency; early childhood-onset progressive leukodystrophy; PLDECO
Parent terms: is a autosomal recessive disease; is a leukodystrophy
